# HOXA13

Organism: Homo sapiens
Source: miEAA, miRTarBase mature

microRNAs (111):
- hsa-miR-1-5p
- hsa-miR-1184
- hsa-miR-1205
- hsa-miR-1236-3p
- hsa-miR-125b-5p
- hsa-miR-1276
- hsa-miR-142-3p
- hsa-miR-17-3p
- hsa-miR-192-5p
- hsa-miR-197-3p
- hsa-miR-215-5p
- hsa-miR-217-5p
- hsa-miR-222-3p
- hsa-miR-25-3p
- hsa-miR-3148
- hsa-miR-3158-5p
- hsa-miR-32-5p
- hsa-miR-328-5p
- hsa-miR-34a-5p
- hsa-miR-34c-5p
- hsa-miR-3529-3p
- hsa-miR-3611
- hsa-miR-3620-3p
- hsa-miR-363-3p
- hsa-miR-367-3p
- hsa-miR-3675-3p
- hsa-miR-374b-3p
- hsa-miR-3922-5p
- hsa-miR-412-3p
- hsa-miR-4252
- hsa-miR-4254
- hsa-miR-4286
- hsa-miR-4290
- hsa-miR-4308
- hsa-miR-4311
- hsa-miR-4477a
- hsa-miR-4496
- hsa-miR-449a
- hsa-miR-449b-5p
- hsa-miR-451b
- hsa-miR-4643
- hsa-miR-4668-3p
- hsa-miR-4668-5p
- hsa-miR-4691-5p
- hsa-miR-4696
- hsa-miR-4768-5p
- hsa-miR-485-3p
- hsa-miR-496
- hsa-miR-5003-5p
- hsa-miR-504-5p
- hsa-miR-5190
- hsa-miR-5193
- hsa-miR-5197-5p
- hsa-miR-519d-5p
- hsa-miR-539-3p
- hsa-miR-544a
- hsa-miR-548a-5p
- hsa-miR-548ab
- hsa-miR-548ad-5p
- hsa-miR-548ae-5p
- hsa-miR-548ak
- hsa-miR-548am-5p
- hsa-miR-548ap-5p
- hsa-miR-548aq-5p
- hsa-miR-548ar-5p
- hsa-miR-548as-5p
- hsa-miR-548au-3p
- hsa-miR-548au-5p
- hsa-miR-548ay-5p
- hsa-miR-548b-5p
- hsa-miR-548bb-5p
- hsa-miR-548c-3p
- hsa-miR-548c-5p
- hsa-miR-548d-5p
- hsa-miR-548h-5p
- hsa-miR-548i
- hsa-miR-548j-5p
- hsa-miR-548o-5p
- hsa-miR-548w
- hsa-miR-548y
- hsa-miR-551b-5p
- hsa-miR-5589-3p
- hsa-miR-559
- hsa-miR-583
- hsa-miR-605-5p
- hsa-miR-6081
- hsa-miR-625-5p
- hsa-miR-637
- hsa-miR-6515-3p
- hsa-miR-660-3p
- hsa-miR-6732-3p
- hsa-miR-6738-3p
- hsa-miR-6749-3p
- hsa-miR-6754-3p
- hsa-miR-6792-3p
- hsa-miR-6795-5p
- hsa-miR-6807-3p
- hsa-miR-6809-3p
- hsa-miR-6828-5p
- hsa-miR-6833-3p
- hsa-miR-6837-3p
- hsa-miR-6845-3p
- hsa-miR-6873-3p
- hsa-miR-6885-5p
- hsa-miR-6887-5p
- hsa-miR-7109-5p
- hsa-miR-760
- hsa-miR-8064
- hsa-miR-889-3p
- hsa-miR-92a-3p
- hsa-miR-92b-3p
